microRNA set: adenine nucleotide transport (GO:0051503)
Species: Mus musculus
Database: miEAA, GO Annotations indirect mature

microRNAs (2):
mmu-let-7b-5p mmu-miR-340-5p
